Gene set: Inherited neuropathies
Species: Homo sapiens
Database: Enrichr library DisGeNET
Set type: genes associated with a disease
Resource: https://www.disgenet.org

Genes (44):
- DCTN2 (dynactin subunit 2)
- NDRG1 (N-myc downstream regulated 1)
- EGR2 (early growth response 2)
- LITAF (lipopolysaccharide induced TNF factor)
- BUD31 (BUD31 spliceosome associated protein)
- MFN2 (mitofusin 2)
- CSF1 (colony stimulating factor 1)
- BSCL2 (BSCL2 lipid droplet biogenesis associated, seipin)
- DNAJB2 (DnaJ heat shock protein family (Hsp40) member B2)
- SOX10 (SRY-box transcription factor 10)
- TTR (transthyretin)
- ICOS (inducible T cell costimulator)
- MTM1 (myotubularin 1)
- PRX (periaxin)
- HSPB1 (heat shock protein family B (small) member 1)
- MYO1A (myosin IA)
- PXMP2 (peroxisomal membrane protein 2)
- SH3TC2 (SH3 domain and tetratricopeptide repeats 2)
- TRPV4 (transient receptor potential cation channel subfamily V member 4)
- HINT1 (histidine triad nucleotide binding protein 1)
- GARS1 (glycyl-tRNA synthetase 1)
- FBLN5 (fibulin 5)
- NTF3 (neurotrophin 3)
- FIG4 (FIG4 phosphoinositide 5-phosphatase)
- KIF1B (kinesin family member 1B)
- INF2 (inverted formin 2)
- RNMT (RNA guanine-7 methyltransferase)
- LPAR1 (lysophosphatidic acid receptor 1)
- CCL2 (C-C motif chemokine ligand 2)
- CNTF (ciliary neurotrophic factor)
- MORN4 (MORN repeat containing 4)
- GJB1 (gap junction protein beta 1)
- LMNA (lamin A/C)
- SPTLC1 (serine palmitoyltransferase long chain base subunit 1)
- MTMR2 (myotubularin related protein 2)
- DBH (dopamine beta-hydroxylase)
- SRI (sorcin)
- NGF (nerve growth factor)
- PMP22 (peripheral myelin protein 22)
- DST (dystonin)
- MAD2L1BP (MAD2L1 binding protein)
- LRIG3 (leucine rich repeats and immunoglobulin like domains 3)
- SBF2 (SET binding factor 2)
- MPZ (myelin protein zero)
